Organism: Homo sapiens
Source: Probes & Drugs

Targets (4):
- APP (amyloid beta precursor protein): biochemical pActivity 7.69
- GAA (alpha glucosidase): biochemical pActivity 5.45
- GLA (galactosidase alpha): biochemical pActivity 5.32
- RORC (RAR related orphan receptor C): biochemical pActivity 5.75

Compound: PD119811
